# branching involved in labyrinthine layer morphogenesis (GO:0060670)

Organism: Homo sapiens
Source: miEAA, GO Annotations indirect mature

microRNAs (4):
hsa-miR-1-3p, hsa-miR-19b-1-5p, hsa-miR-125b-5p, hsa-miR-186-5p
